ZNF597 (zinc finger protein 597)
Homo sapiens, ChEA3 tissue library, adipose

Content: genes co-expressed with the factor in samples of this tissue

Co-expressed genes (300):
ZBTB6, COIL, ZNF770, RANBP6, MSANTD4, TRMT11, TRIM23, AP1AR, OTUD6B, EIF2S1, DDX20, DCAF17, TFAM, RLIG1, FBXO28, YME1L1, CMTR2, LZIC, TBK1, UTP23, USO1, ELMOD2, SMARCAD1, C10orf88, ITCH,
SLC30A6, ZNF146, ARMCX5, NOC3L, FKTN, ANKRD13C, FASTKD2, ABRAXAS2, RBAK, ZNF230, MYNN, MAP3K7, VEZT, KLHL20, ZUP1, TAF2, SLC30A9, ASB7, FASTKD3, PRKD3, MTFR1, ETAA1, CCNT1, PRPF40A, RPAP3,
SMU1, RNF170, RPE, EXOC8, MAGT1, ZBTB11, RP2, ATAD1, GTF2H3, STAM2, MIS12, APPBP2, UFM1, VPS37A, NUP54, ZMYM5, ZFR, TMED10, LRRC40, RAB3GAP1, BBS7, TMX3, ZBTB33, KIAA1586, TIPRL,
NKAPD1, TDG, AASDH, ANKIB1, MTREX, SPRTN, POLR2B, SNRNP48, LMBRD2, GTF2E1, CDC27, ARL6, ANKRA2, ZNF184, RBM18, TWF1, ZNF614, ZNF354C, SOCS4, TSNAX, THAP1, NAA50, NUDT21, SSR1, CUL2,
RBBP9, TTC33, USP38, CCDC43, GUF1, ARL13B, MED21, FPGT, HAUS6, KLHL28, PDIK1L, KRR1, HSF2, ZC3H15, PHAX, DESI2, CAND1, ZNF12, RARS2, SLC30A1, C2orf69, ABHD13, DNAJC24, CDC40, ABCD3,
ZNF501, ZBTB2, IBTK, ZBTB24, EFR3A, CAAP1, TBC1D23, JADE3, RBM45, SLC26A2, EDEM3, ZNF613, XRCC5, ZCCHC10, ZNF45, MBLAC2, LIG4, FYTTD1, XPO4, MKRN2, EXOC5, PGBD1, BTBD1, SPAST, DCLRE1A,
PCGF6, GSKIP, RADX, TRAPPC13, UFL1, SIKE1, TIGD7, ZNF155, PRRC1, AKAP10, PPP4R2, CHIC1, SLC35A5, MAGOHB, POLR2M, ELP1, UTP15, HCFC2, SNX14, FAM114A2, RIMOC1, ZBTB1, GORAB, ZW10, SMAD5,
NUP42, ACTR6, NAA30, C5orf22, DCAF13, NDUFAF7, CCDC77, ZNF17, ALKBH8, COMMD2, CUL5, ZMYM1, SDAD1P1, FBXO30, STYX, SKIC3, TASP1, DBR1, TMA16, VTA1, TMEM181, ZNF92, INTS2, SFR1, RAB33B,
ZNF565, LTV1, KPNA1, CEBPZ, RARS1, PPAT, TBCEL, FAM217B, CROT, VCPKMT, SMIM13, CHM, TGS1, FNDC3A, HELQ, CEP20, MIB1, DPY19L3, ZZZ3, FEM1C, MTMR6, REEP3, QRSL1, G3BP2, PTPDC1,
PNPLA8, PPP4R1, YES1, POLR3F, SDAD1, AGPS, PMS2, EFCAB7, ENOX2, DNM1L, TOMM70, RNMT, ZNF180, ARB2A, ZKSCAN5, DHX32, ASF1A, FAF2, SLC25A46, SOCS6, BMI1, G3BP1, CGGBP1, GTF3C4, NKRF,
CCDC126, ZNF260, GZF1, NSUN3, BRCC3, DENR, TAF1B, FBXO45, RECQL, KBTBD6, SRP72, ATP6V1C1, ZNF24, ARL1, RFK, ZBED8L, ZBTB21, ZBTB41, CHUK, KANSL2, MIER3, ERI1, IMPACT, ALG6, CPNE3,
LTN1, GNG12, NCBP2, DHX29, MTPN, CAPZA1, COMMD8, PRKAB2, PIGK, NECAP1, RCBTB1, TRMT1L, MAPK8, MTDH, CNIH1, MTRF1, GALNT4, URI1, BAG5, NIP7, DIS3, ABCB10, PDCD6IP, PI4K2B, BZW1
